MYBL2 (part 3 of 4)
Homo sapiens, Harmonizome dataset ENCODE Transcription Factor Targets

v-myb avian myeloblastosis viral oncogene homolog-like 2. The protein encoded by this gene, a member of the MYB family of transcription factor genes, is a nuclear protein involved in cell cycle progression. The encoded protein is phosphorylated by cyclin A/cyclin-dependent kinase 2 during the S-phase of the cell cycle and possesses both activator and repressor activities. It has been shown to activate the cell division cycle 2, cyclin D1, and insulin-like growth factor-binding protein 5 genes. Two transcript variants encoding different isoforms have been found for this gene. [provided by RefSeq, Jul 2013] (NCBI Entrez Gene Database, 4605)

Link: http://www.ncbi.nlm.nih.gov/gene/4605
Set type: transcription factor
Association: target gene-transcription factor associations by binding of transcription factor near transcription start site of gene
Measurement: transcription factor DNA-binding by ChIP-seq

Genes, continued:
MON2, MORC2, MORC3, MORF4L1, MORF4L2, MORN1, MORN2, MORN4, MORN5, MOSMO, MOSPD3, MOV10, MPC1, MPC2, MPDU1, MPG, MPHOSPH10, MPHOSPH6, MPI, MPLKIP, MPND, MPPE1, MPST, MPV17, MPV17L,
MPV17L2, MPZL1, MPZL2, MPZL3, MRE11, MREG, MRFAP1, MRFAP1L1, MRGBP, MRGPRX3, MRI1, MRM1, MRM2, MRM3, MRNIP, MROH6, MROH8, MRPL1, MRPL10, MRPL11, MRPL12, MRPL13, MRPL15, MRPL16, MRPL17,
MRPL18, MRPL19, MRPL2, MRPL20, MRPL21, MRPL22, MRPL23, MRPL23-AS1, MRPL24, MRPL27, MRPL28, MRPL3, MRPL30, MRPL32, MRPL33, MRPL34, MRPL35, MRPL36, MRPL37, MRPL38, MRPL39, MRPL4, MRPL40, MRPL41, MRPL42,
MRPL43, MRPL44, MRPL45, MRPL45P2, MRPL46, MRPL47, MRPL48, MRPL49, MRPL50, MRPL51, MRPL52, MRPL53, MRPL54, MRPL55, MRPL57, MRPL58, MRPS10, MRPS11, MRPS12, MRPS14, MRPS15, MRPS16, MRPS17, MRPS18A, MRPS18C,
MRPS2, MRPS21, MRPS22, MRPS23, MRPS24, MRPS25, MRPS26, MRPS27, MRPS28, MRPS30, MRPS31, MRPS33, MRPS34, MRPS35, MRPS5, MRPS6, MRPS7, MRPS9, MRRF, MRS2, MRTFA, MRTFB, MRTO4, MSANTD2, MSANTD3,
MSANTD4, MSH2, MSH4, MSH6, MSL1, MSL2, MSMO1, MSRB1, MST1, MST1L, MST1P2, MSTO1, MSTO2P, MSX1, MT1X, MT2A, MTA1, MTA2, MTA3, MTAP, MTARC1, MTARC2, MTBP, MTCH1, MTCH2,
MTDH, MTERF1, MTERF2, MTERF3, MTERF4, MTF1, MTF2, MTFP1, MTFR1, MTFR1L, MTFR2, MTG1, MTG2, MTHFD1, MTHFD1L, MTHFD2, MTHFD2L, MTHFR, MTHFS, MTHFSD, MTIF2, MTIF3, MTMR12, MTMR14, MTMR2,
MTMR3, MTMR4, MTMR9, MTMR9LP, MTNAP1, MTO1, MTOR, MTPN, MTR, MTRES1, MTREX, MTRF1L, MTRFR, MTRR, MTSS1, MTSS2, MTTP, MTUS1, MTVR2, MTX1, MTX2, MTX3, MUC1, MUL1, MUM1,
MUS81, MUTYH, MVB12A, MVD, MVK, MVP, MXD1, MXD3, MXD4, MXI1, MXRA7, MXRA8, MYADM, MYBBP1A, MYBL1, MYBL2, MYC, MYCBP, MYCBP2, MYCN, MYCNOS, MYD88, MYDGF, MYEF2, MYG1,
MYH10, MYH7B, MYH9, MYL12A, MYL12B, MYL6, MYL6B, MYLIP, MYLK-AS1, MYNN, MYO15B, MYO18A, MYO19, MYO1B, MYO1C, MYO1E, MYO5B, MYO5C, MYO7A, MYO9B, MYOM1, MYORG, MYPOP, MYRF-AS1, MYSM1,
MZB1, MZF1, MZT1, MZT2A, MZT2B, N4BP1, N4BP2, N4BP2L1, N4BP2L2, NAA15, NAA16, NAA20, NAA25, NAA35, NAA38, NAA40, NAA50, NAA80, NAAA, NAB1, NAB2, NABP1, NABP2, NACA, NACC1,
NADK, NADK2, NAE1, NAF1, NAGA, NAGK, NAGLU, NAGPA, NAGS, NAIF1, NAMPT, NANOS1, NANP, NANS, NAP1L1, NAP1L4, NAPA, NAPB, NAPEPLD, NAPG, NARF, NARS1, NARS2, NASP, NAT10,
NAT8, NAT8B, NAT9, NAXD, NAXE, NBAS, NBEAL1, NBEAL2, NBN, NBPF1, NBR1, NBR2, NCAPD2, NCAPD3, NCAPG, NCAPG2, NCAPH, NCAPH2, NCBP1, NCBP2, NCBP3, NCDN, NCEH1, NCK1, NCKAP1,
NCKAP5L, NCKIPSD, NCLN, NCOA2, NCOA3, NCOA4, NCOA5, NCOA6, NCOA7, NCOR1, NCR3LG1, NCSTN, NDC1, NDC80, NDE1, NDEL1, NDFIP2, NDOR1, NDRG1, NDRG2, NDRG3, NDST2, NDUFA1, NDUFA10, NDUFA11,
NDUFA12, NDUFA13, NDUFA2, NDUFA3, NDUFA5, NDUFA6, NDUFA7, NDUFA8, NDUFA9, NDUFAB1, NDUFAF1, NDUFAF2, NDUFAF3, NDUFAF4, NDUFAF5, NDUFAF6, NDUFAF7, NDUFAF8, NDUFB1, NDUFB10, NDUFB2, NDUFB3, NDUFB4, NDUFB5, NDUFB6,
NDUFB7, NDUFB8, NDUFB9, NDUFC1, NDUFC2, NDUFC2-KCTD14, NDUFS1, NDUFS3, NDUFS4, NDUFS5, NDUFS6, NDUFS7, NDUFS8, NDUFV1, NDUFV2, NDUFV3, NEAT1, NECAB3, NECAP1, NECAP2, NECTIN1, NECTIN2, NECTIN3, NECTIN3-AS1, NEDD1,
NEDD4, NEDD4L, NEDD8, NEDD8-MDP1, NEIL1, NEIL3, NEK1, NEK10, NEK11, NEK2, NEK3, NEK4, NEK6, NEK7, NEK8, NEK9, NELFA, NELFB, NELFCD, NEMF, NEMP1, NEMP2, NES, NEU1, NEU3,
NEU4, NEURL1B, NEURL2, NEURL3, NEURL4, NF1, NF2, NFAT5, NFATC2IP, NFATC3, NFATC4, NFE2, NFE2L1, NFE2L2, NFIA, NFIL3, NFIX, NFKB1, NFKB2, NFKBIA, NFKBIB, NFKBID, NFKBIE, NFKBIL1, NFKBIZ,
NFRKB, NFS1, NFU1, NFX1, NFXL1, NFYA, NFYB, NFYC, NGDN, NGEF, NGLY1, NGRN, NHEJ1, NHERF1, NHLRC1, NHLRC2, NHLRC3, NHP2, NHSL1, NHSL1-AS1, NIBAN2, NICN1, NID1, NIF3L1, NIFK,
NINJ1, NINL, NIP7, NIPA2, NIPAL1, NIPAL2, NIPAL3, NIPBL, NIPSNAP1, NIPSNAP2, NIPSNAP3B, NISCH, NIT1, NIT2, NKAIN2, NKAP, NKAPD1, NKAPP1, NKD1, NKIRAS1, NKIRAS2, NKRF, NKTR, NLE1, NLK,
NLRC4, NLRX1, NMB, NMD3, NME1, NME1-NME2, NME2, NME3, NME6, NME7, NMI, NMNAT1, NMRAL1, NMRAL2P, NMRK1, NMT1, NMT2, NMUR1, NNT, NOA1, NOAZFP, NOB1, NOC2L, NOC3L, NOC4L,
NOCT, NOD1, NOD2, NODAL, NOL10, NOL11, NOL12, NOL3, NOL4L, NOL6, NOL7, NOL8, NOL9, NOLC1, NOM1, NOMO1, NOMO2, NOMO3, NONO, NOP10, NOP14, NOP14-AS1, NOP16, NOP2, NOP53,
NOP56, NOP58, NOP9, NOSIP, NOTCH2, NOTCH2NLA, NOTUM, NOXA1, NPAS2, NPAS4, NPAT, NPB, NPC1, NPC1L1, NPDC1, NPEPPS, NPHP3, NPHP3-ACAD11, NPHP3-AS1, NPHP4, NPLOC4, NPM1, NPM2, NPM3, NPRL2,
NPRL3, NPTN, NPTXR, NQO1, NQO2, NR0B2, NR1D1, NR1D2, NR1H2, NR1H3, NR1H4, NR1I3, NR2C1, NR2C2, NR2C2AP, NR2F1, NR2F2, NR2F6, NR4A3, NR5A1, NR6A1, NRAS, NRBF2, NRBP1, NRDC,
NRDE2, NRF1, NRIP1, NRM, NRN1L, NRSN1, NRSN2, NSA2, NSD2, NSD3, NSF, NSFL1C, NSL1, NSMCE1, NSMCE2, NSMCE4A, NSRP1, NSUN2, NSUN3, NSUN4, NSUN5, NSUN5P1, NSUN5P2, NSUN6, NT5C,
NT5C2, NT5C3A, NT5C3B, NT5DC1, NT5DC2, NT5E, NTAN1, NTAQ1, NTHL1, NTMT1, NTPCR, NTSR2, NUAK2, NUBP1, NUBP2, NUBPL, NUCB1, NUCB2, NUCKS1, NUCLEOLIN, NUDC, NUDCD1, NUDCD2, NUDCD3, NUDT1,
NUDT13, NUDT15, NUDT16, NUDT16L1, NUDT17, NUDT18, NUDT2, NUDT21, NUDT22, NUDT3, NUDT4, NUDT4B, NUDT5, NUDT6, NUDT7, NUDT8, NUDT9, NUF2, NUFIP1, NUFIP2, NUMA1, NUMB, NUP107, NUP133, NUP153,
NUP155, NUP160, NUP188, NUP205, NUP210, NUP214, NUP35, NUP37, NUP42, NUP43, NUP50, NUP54, NUP62, NUP85, NUP88, NUP93, NUP98, NUPR1, NUS1, NUSAP1, NUTF2, NVL, NXF1, NXN, NXPH3,
NXT1, NXT2, NYAP1, NYNRIN, OARD1, OAT, OAZ1, OAZ2, OBI1, OBSL1, OCEL1, OCIAD1, OCLN, ODAD3, ODAD4, ODC1, ODF2, ODR4, OGA, OGDH, OGFOD1, OGFOD2, OGFOD3, OGFR, OGG1,
OGT, OIP5, OIP5-AS1, OLA1, OLMALINC, OMA1, ONECUT1, OPA1, OPA3, OPN1SW, OPN3, OPTN, OR8B8, ORAI1, ORAI3, ORC1, ORC2, ORC3, ORC4, ORC5, ORC6, ORM1, ORM2, ORMDL1, ORMDL2,
ORMDL3, OS9, OSBP, OSBPL10, OSBPL11, OSBPL2, OSBPL3, OSBPL6, OSBPL7, OSBPL8, OSBPL9, OSCAR, OSER1, OSGEP, OSGEPL1, OSGIN1, OSGIN2, OSMR, OSR2, OST4, OSTC, OSTF1, OSTM1, OTOP2, OTUB1,
OTUD3, OTUD4, OTUD5, OTUD6B, OTUD7B, OTULIN, OTX1, OVCA2, OXA1L, OXLD1, OXNAD1, OXR1, OXSM, OXSR1, OXTR, P2RX4, P2RX6, P2RY11, P3H1, P3H3, P3H4, P4HA1, P4HB, PA2G4, PA2G4P4,
PAAF1, PABIR1, PABIR2, PABPC1, PABPC1L, PABPC4, PABPN1, PACC1, PACRG, PACRGL, PACS2, PACSIN2, PACSIN3, PAF1, PAFAH1B1, PAFAH1B2, PAFAH1B3, PAFAH2, PAGR1, PAH, PAICS, PAIP1, PAIP2, PAK1IP1, PAK4,
PALB2, PALM, PALM3, PALMD, PALS1, PAM16, PAN2, PANK1, PANK2, PANK3, PANX1, PAOX, PAPOLA, PAPOLG, PAPSS1, PAQR4, PAQR7, PAQR8, PARD6A, PARD6B, PARG, PARK7, PARL, PARN, PARP1,
PARP11, PARP12, PARP16, PARP2, PARP3, PARP4, PARP9, PARPBP, PARS2, PART1, PARVA, PASK, PATL1, PATZ1, PAWR, PAXBP1, PAXBP1-AS1, PAXIP1, PBDC1, PBK, PBLD, PBRM1, PBX2, PBX3, PBXIP1,
PC, PCBD1, PCBD2, PCBP1, PCBP1-AS1, PCBP2, PCCA, PCCB, PCDH1, PCDH12, PCED1A, PCF11, PCGF1, PCGF2, PCGF5, PCGF6, PCID2, PCIF1, PCK1, PCK2, PCLAF, PCM1, PCMT1, PCMTD1, PCMTD2,
PCNA, PCNA-AS1, PCNP, PCNT, PCNX1, PCNX3, PCNX4, PCSK6, PCSK7, PCSK9, PCTP, PCYOX1, PCYT1A, PCYT2, PDAP1, PDCD10, PDCD11, PDCD2, PDCD2L, PDCD4, PDCD5, PDCD6, PDCD6IP, PDCD7, PDCL,
PDCL3, PDE12, PDE3B, PDE4A, PDE4D, PDE6D, PDE6G, PDE7A, PDE8A, PDF, PDGFB, PDGFRL, PDHB, PDHX, PDIA3, PDIA4, PDIA5, PDIA6, PDIK1L, PDK1, PDK2, PDLIM5, PDP1, PDP2, PDPK1,
PDPR, PDRG1, PDS5A, PDS5B, PDSS1, PDSS2, PDXDC1, PDXDC2P-NPIPB14P, PDXK, PDXP, PDZD11, PDZD8, PDZD9, PDZK1, PEAK1, PEBP1, PECR, PEDS1, PEDS1-UBE2V1, PEF1, PEG10, PEG3, PELI1, PELI3, PELO,
PELP1, PEMT, PER1, PER2, PERM1, PERP, PET100, PET117, PEX1, PEX10, PEX11A, PEX11B, PEX12, PEX13, PEX14, PEX16, PEX19, PEX2, PEX26, PEX3, PEX39, PEX5, PEX6, PFAS, PFDN1,
PFDN2, PFDN4, PFDN5, PFKFB1, PFKFB2, PFKFB4, PFKL, PFKM, PFN1, PFN2, PFN4, PGAM1, PGAM5, PGAP1, PGAP2, PGAP3, PGBD1, PGBD2, PGBD4, PGC, PGCKA1, PGD, PGGT1B, PGK1, PGLS,
PGLYRP2, PGM1, PGM2, PGM2L1, PGM3, PGP, PGPEP1, PGRMC2, PGS1, PHACTR4, PHAF1, PHAX, PHB1, PHB2, PHC3, PHETA1, PHF1, PHF10, PHF11, PHF12, PHF13, PHF14, PHF19, PHF20, PHF20L1,
PHF21A, PHF23, PHF5A, PHF7, PHF8, PHGDH, PHIP, PHKB, PHKG2, PHLDA1, PHLDA2, PHLDA3, PHLDB2, PHLDB3, PHLPP1, PHOSPHO2, PHOSPHO2-KLHL23, PHPT1, PHRF1, PHTF1, PHTF2, PHYH, PHYHD1, PHYHIPL, PI4K2A,
PI4K2B, PI4KA, PI4KB, PIAS1, PIAS3, PIAS4, PIBF1, PICALM, PIDD1, PIERCE1, PIEZO1, PIF1, PIGB, PIGC, PIGF, PIGG, PIGH, PIGK, PIGL, PIGM, PIGN, PIGO, PIGP, PIGQ, PIGT,
PIGU, PIGV, PIGW, PIGX, PIGY, PIGZ, PIH1D1, PIH1D2, PIK3C3, PIK3CA, PIK3IP1, PIK3R1, PIK3R2, PIK3R3, PIK3R4, PIKFYVE, PILRB, PIM1, PIM2, PIM3, PIMREG, PIN1, PIN4, PINK1, PINX1,
PIP4K2A, PIP4K2B, PIP4K2C, PIP4P1, PIP5K1A, PIP5K1B, PIPOX, PITHD1, PITPNA, PITPNB, PITPNC1, PITPNM1, PITRM1, PITX1, PITX2, PIWIL2, PJA2, PJVK, PKD1, PKDCC, PKIB, PKIG, PKLR, PKM, PKMYT1,
PKN1, PKN2, PKN3, PKNOX1, PKP4, PLA2G12A, PLA2G12B, PLA2G15, PLA2G2A, PLA2G2E, PLA2G4C, PLA2G6, PLAA, PLAAT5, PLAC8, PLAG1, PLAGL1, PLAGL2, PLBD2, PLCB1, PLCD3, PLCG1, PLCXD1, PLCXD2, PLD1,
PLD3, PLD6, PLEC, PLEKHA1, PLEKHA3, PLEKHA7, PLEKHA8, PLEKHA8P1, PLEKHB1, PLEKHB2, PLEKHF2, PLEKHG2, PLEKHG4, PLEKHG6, PLEKHH2, PLEKHH3, PLEKHJ1, PLEKHM1P1, PLEKHM3, PLEKHN1, PLGLA, PLGRKT, PLIN1, PLIN2, PLIN3,
PLK1, PLK2, PLK3, PLK4, PLLP, PLOD1, PLOD2, PLOD3, PLPBP, PLPP3, PLPP5, PLPP6, PLPP7, PLPPR1, PLRG1, PLS1, PLSCR1, PLSCR3, PLTP, PLXNA2, PLXNB1, PLXNC1, PM20D2, PMEL, PMF1,
PMF1-BGLAP, PMM1, PMM2, PMPCA, PMPCB, PMS1, PMS2, PMS2P1, PMS2P2, PMS2P3, PMS2P4, PMS2P5, PMVK, PNCK, PNISR, PNKD, PNKP, PNMA1, PNN, PNO1, PNP, PNPLA2, PNPLA3, PNPLA4, PNPLA6,
PNPLA7, PNPLA8, PNPO, PNPT1, PNRC1, PNRC2, POC1A, POC1B, POC1B-GALNT4, POC5, PODNL1, PODXL2, POFUT1, POFUT3, POFUT4, POGK, POGLUT1, POGLUT2, POGLUT3, POGZ, POLA1, POLA2, POLD1, POLD2, POLD3,
POLD4, POLDIP2, POLDIP3, POLE, POLE2, POLE3, POLE4, POLG, POLG2, POLH, POLI, POLK, POLL, POLM, POLQ, POLR1A, POLR1B, POLR1C, POLR1D, POLR1E, POLR1F, POLR1G, POLR1H, POLR2A, POLR2B,
POLR2C, POLR2D, POLR2E, POLR2F, POLR2G, POLR2H, POLR2I, POLR2J, POLR2J2, POLR2J3, POLR2J4, POLR2K, POLR2L, POLR2M, POLR3A, POLR3B, POLR3C, POLR3D, POLR3E, POLR3F, POLR3G, POLR3GL, POLR3H, POLR3K, POLRMT,
POM121, POM121C, POM121L2, POMK, POMP, POMT1, POMT2, POMZP3, PON2, PON3, POP1, POP4, POP5, POP7, POR, POT1, POTEF, POU2AF3, POU2F1, PPA1, PPA2, PPAN, PPAN-P2RY11, PPARD, PPARGC1A,
PPAT, PPCDC, PPCS, PPFIA3, PPFIBP1, PPHLN1, PPIA, PPIAL4G, PPIB, PPIC, PPID, PPIF, PPIG, PPIH, PPIL1, PPIL2, PPIL3, PPIL4, PPIL6, PPIP5K1, PPL, PPM1B, PPM1D, PPM1G, PPM1H,
PPM1K, PPM1L, PPM1M, PPME1, PPOX, PPP1CA, PPP1CB, PPP1CC, PPP1R12A, PPP1R12B, PPP1R12C, PPP1R13L, PPP1R14B, PPP1R15A, PPP1R15B, PPP1R2, PPP1R21, PPP1R27, PPP1R35, PPP1R37, PPP1R3C, PPP1R3D, PPP1R3E, PPP1R3G, PPP1R42,
PPP1R7, PPP1R8, PPP1R9A, PPP1R9B, PPP2CA, PPP2CB, PPP2R1A, PPP2R1B, PPP2R3B, PPP2R3C, PPP2R5A, PPP2R5B, PPP2R5C, PPP2R5D, PPP2R5E, PPP3CA, PPP3CA-DT, PPP3CB, PPP3CC, PPP3R1, PPP4C, PPP4R1L, PPP4R2, PPP4R3A, PPP4R3B,
PPP5C, PPP6C, PPP6R1, PPP6R2, PPP6R3, PPRC1, PPT1, PPTC7, PPWD1, PQBP1, PRAC2, PRADC1, PRAP1, PRC1, PRCC, PRCP, PRDM10, PRDM10-DT, PRDM4, PRDM9, PRDX1, PRDX2, PRDX3, PRDX4, PRDX5,
PRDX6, PREB, PRECSIT, PRELID1, PRELID2, PREP, PREPL, PRH1-PRR4, PRICKLE4, PRIM1, PRIM2, PRIMPOL, PRKAA1, PRKAB1, PRKAB2, PRKACA, PRKAG1, PRKAR1A, PRKAR1B, PRKAR2A, PRKCA, PRKCD, PRKCE, PRKCI, PRKCQ,
PRKCSH, PRKCZ, PRKDC, PRKN, PRKRA, PRKRIP1, PRLR, PRM1, PRM3, PRMT1, PRMT2, PRMT2IP, PRMT3, PRMT5, PRMT7, PRMT9, PRND, PRNP, PROC, PROCA1, PRODH2, PRORP, PRORSD1P, PROS1, PROSER1,
PROSER3, PROX1, PROZ, PRP4K, PRPF18, PRPF19, PRPF3, PRPF31, PRPF38A, PRPF38B, PRPF39, PRPF4, PRPF40A, PRPF40B, PRPF6, PRPF8, PRPSAP1, PRPSAP2, PRR11, PRR12, PRR13, PRR14, PRR14L, PRR15, PRR15L,
PRR19, PRR35, PRRC1, PRRC2C, PRRG2, PRRG4, PRRT2, PRSS27, PRUNE1, PRXL2A, PRXL2B, PSAP, PSAT1, PSCA, PSD, PSD3, PSEN2, PSENEN, PSIP1, PSKH1, PSMA1, PSMA2, PSMA3, PSMA3-AS1, PSMA4,
PSMA5, PSMA6, PSMA7, PSMB1, PSMB10, PSMB2, PSMB3, PSMB4, PSMB5, PSMB6, PSMB7, PSMB8, PSMC1, PSMC2, PSMC3, PSMC3IP, PSMC4, PSMC5, PSMC6, PSMD1, PSMD10, PSMD11, PSMD12, PSMD13, PSMD14,
PSMD2, PSMD3, PSMD4, PSMD5, PSMD6, PSMD7, PSMD8, PSMD9, PSME1, PSME2, PSME3, PSME3IP1, PSME4, PSMG1, PSMG3, PSMG4, PSPC1, PSPH, PSRC1, PSTK, PTAR1, PTBP1, PTBP2, PTBP3, PTCD1,
PTCD2, PTCD3, PTDSS1, PTDSS2, PTEN, PTGDR2, PTGES2, PTGES3, PTGR2, PTGR3, PTK2, PTK2B, PTK6, PTK7, PTMA, PTMS, PTOV1, PTP4A1, PTP4A2, PTPA, PTPDC1, PTPMT1, PTPN1, PTPN11, PTPN12,
PTPN14, PTPN18, PTPN2, PTPN23, PTPN3, PTPN4, PTPN6, PTPRF, PTPRG, PTPRH, PTPRK, PTPRS, PTPRU, PTRH1, PTRH2, PTRHD1, PTS, PTTG1, PUF60, PUM1, PUM3, PURA, PURB, PURG, PUS1,
PUS10, PUS3, PUS7, PUS7L, PUSL1, PVALEF, PVR, PVRIG, PWP1, PWP2, PWWP2A, PXDC1, PXK, PXMP2, PXN, PXT1, PYCR1, PYCR2, PYCR3, PYGB, PYGL, PYGO2, PYM1, PYROXD1, PYROXD2,
PYY, QARS, QDPR, QKI, QNG1, QPCT, QPCTL, QPRT, QRICH1, QRSL1, QSER1, QSOX1, QTGAL, QTMAN, QTRT1, QTRT2, R3HCC1, R3HCC1L, R3HDM1, RAB10, RAB11A, RAB11B, RAB11FIP1, RAB11FIP3, RAB11FIP5,
RAB12, RAB13, RAB14, RAB17, RAB18, RAB1A, RAB1B, RAB21, RAB22A, RAB23, RAB24, RAB27A, RAB28, RAB29, RAB2B, RAB30, RAB32, RAB33B, RAB34, RAB35, RAB37, RAB3A, RAB3GAP1, RAB3GAP2, RAB40B,
RAB40C, RAB42, RAB43, RAB4A, RAB4B, RAB4B-EGLN2, RAB5A, RAB5B, RAB5C, RAB5IF, RAB6A, RAB7A, RAB8A, RABAC1, RABEP2, RABEPK, RABGAP1, RABGAP1L, RABGEF1, RABGGTA, RABGGTB, RABIF, RABL2A, RABL2B, RABL3,
RABL6, RAC1, RACGAP1, RACK1, RAD1, RAD17, RAD18, RAD21, RAD21-AS1, RAD23A, RAD23B, RAD50, RAD51, RAD51AP1, RAD51C, RAD51D, RAD51L3-RFFL, RAD52, RAD54B, RAD54L, RAD9A, RAD9B, RAE1, RAF1, RAI14,
RALA, RALB, RALBP1, RALGAPA1, RALGAPA2, RALGAPB, RALGDS, RALGPS2, RALY, RAMAC, RAMP1, RAMP2, RAN, RANBP1, RANBP10, RANBP2, RANBP3, RANBP6, RANBP9, RANGAP1, RANGRF, RAP1B, RAP1GAP, RAP1GDS1, RAP2A,
RAP2B, RAP2C, RAPGEF1, RAPGEF5, RAPGEF6, RAPH1, RARA, RARRES2, RARS1, RARS2, RASA1, RASA2, RASA4, RASA4CP, RASAL2, RASGRF2, RASIP1, RASSF10, RASSF3, RASSF7, RAVER1, RAVER2, RB1CC1, RBAK, RBAK-RBAKDN,
RBBP4, RBBP5, RBBP6, RBBP8, RBBP9, RBCK1, RBFA, RBFOX2, RBIS, RBKS, RBL1, RBL2, RBM12, RBM12B, RBM12B-AS1, RBM14, RBM14-RBM4, RBM15, RBM15B, RBM17, RBM18, RBM19, RBM22, RBM25, RBM26,
RBM26-AS1, RBM27, RBM28, RBM3, RBM33, RBM34, RBM39, RBM4, RBM42, RBM45, RBM48, RBM4B, RBM5, RBM6, RBM7, RBM8A, RBMS1, RBMX, RBMXL1, RBP4, RBP5, RBPJ, RBPMS, RBSN, RBX1,
RC3H2, RCAN3, RCAN3AS, RCBTB2, RCC1, RCC1L, RCCD1, RCE1, RCHY1, RCL1, RCN2, RCOR1, RCOR2, RCOR3, RDH10, RDH11, RDH14, RDH5, RDX, RECQL, RECQL5, REEP3, REEP4, REEP5, REEP6,
REL, RELA, RELCH, RELL1, RELL2, RELT, REP15, REPIN1, REPS1, RER1, RERE, RESF1, RETREG2, RETREG3, RETSAT, REV1, REV3L, REX1BD, REXO1, REXO2, REXO4, RFC1, RFC2, RFC3, RFC4,
RFC5, RFESD, RFFL, RFK, RFT1, RFWD3, RFX1, RFX3, RFX5, RFX7, RFXANK, RGL1, RGL2, RGP1, RGPD2, RGPD5, RGPD6, RGPD8, RGR, RGS2, RGS5, RGS9, RGS9BP, RHBDD1, RHBDD2,
RHBDD3, RHBDF2, RHBG, RHEB, RHEBL1, RHEX, RHNO1, RHOA, RHOB, RHOBTB3, RHOC, RHOF, RHOG, RHOJ, RHOQ, RHOT1, RHOT2, RHOU, RHPN1, RHPN1-AS1, RIC1, RIC8A, RIC8B, RICTOR, RIDA,
RIF1, RIGI, RILP, RIMBP3, RIMBP3B, RIMOC1, RIN1, RIN2, RIN3, RING1, RINT1, RIOK1, RIOK2, RIOK3, RIOX1, RIPK2, RIPK4, RIPOR3, RIT1, RITA1, RLF, RLIG1, RLIM, RMC1, RMDN1,
RMDN3, RMI1, RMI2, RMND1, RMND5A, RMND5B, RMP64, RMRP, RNASE4, RNASE7, RNASEH1, RNASEH2A, RNASEH2B, RNASEH2C, RNASEK, RNASEK-C17orf49, RNASET2, RND1, RND2, RNF10, RNF103, RNF103-CHMP3, RNF11, RNF111, RNF113A,
RNF114, RNF115, RNF121, RNF123, RNF125, RNF126, RNF13, RNF130, RNF135, RNF138, RNF139, RNF141, RNF144A, RNF144B, RNF145, RNF146, RNF149, RNF151, RNF166, RNF167, RNF168, RNF169, RNF170, RNF181, RNF185,
RNF187, RNF19A, RNF19B, RNF20, RNF207, RNF213, RNF214, RNF216, RNF216P1, RNF220, RNF224, RNF24, RNF25, RNF26, RNF31, RNF34, RNF38, RNF4, RNF40, RNF41, RNF43, RNF44, RNF5P1, RNF6, RNF7,
RNF8, RNFT1, RNFT2, RNGTT, RNH1, RNMT, RNPC3, RNPEP, RNPEPL1, RNPS1, RNU11, RNU12, RNU4ATAC, RNU6ATAC, RO60, ROBO4, ROCK2, ROMO1, RORC, RP2, RP9P, RPA1, RPA2, RPAIN, RPAP1,
RPAP2, RPAP3, RPE, RPF1, RPF2, RPGRIP1L, RPH3AL, RPIA, RPL10, RPL10A, RPL11, RPL12, RPL13, RPL13A, RPL13AP5, RPL14, RPL15, RPL17, RPL17-C18orf32, RPL18, RPL18A, RPL19, RPL21, RPL21P28, RPL22,
RPL22L1, RPL23, RPL23A, RPL23AP53, RPL23AP7, RPL24, RPL26, RPL26L1, RPL27, RPL27A, RPL28, RPL29, RPL3, RPL30, RPL31, RPL32, RPL32P3, RPL34, RPL35, RPL35A, RPL36, RPL36A, RPL36A-HNRNPH2, RPL36AL, RPL37,
RPL37A, RPL38, RPL39, RPL4, RPL41, RPL5, RPL6, RPL7, RPL7A, RPL7L1, RPL8, RPL9, RPLP0, RPLP1, RPLP2, RPN1, RPN2, RPP14, RPP25L, RPP30, RPP38, RPP38-DT, RPP40, RPPH1, RPRD1A,
RPRD1B, RPRD2, RPS10, RPS10-NUDT3, RPS11, RPS12, RPS13, RPS14, RPS15, RPS15A, RPS16, RPS17, RPS19, RPS19BP1, RPS2, RPS20, RPS21, RPS23, RPS24, RPS25, RPS26, RPS27, RPS27A, RPS27L, RPS28,
RPS29, RPS3, RPS3A, RPS4X, RPS4Y1, RPS5, RPS6, RPS6KA1, RPS6KA5, RPS6KB1, RPS6KB2, RPS6KC1, RPS7, RPS8, RPS9, RPSA, RPTOR, RPUSD1, RPUSD2, RPUSD3, RPUSD4, RRAGA, RRAGC, RRAS, RRBP1,
RREB1, RRM1, RRM2, RRM2B, RRN3, RRN3P3, RRP1, RRP12, RRP15, RRP1B, RRP36, RRP7A, RRP8, RRP9, RRS1, RSAD1, RSBN1, RSBN1L, RSF1, RSL1D1, RSL24D1, RSPH14, RSPH3, RSPH6A, RSPRY1,
RSRC1, RSRC2, RSRP1, RSU1, RTBDN, RTCA, RTEL1, RTEL1-TNFRSF6B, RTF1, RTF2, RTKN, RTKN2, RTL10, RTN3, RTN4, RTN4IP1, RTTN, RUBCN, RUFY1, RUFY2, RUFY4, RUMY1, RUMY2, RUMY4, RUNDC1,
RUNDC3A, RUNDC3B, RUSC1-AS1, RUSC2, RUSF1, RUVBL1, RUVBL2, RWDD1, RWDD2A, RWDD2B, RWDD3, RWDD4, RXFP4, RXYLT1, RYK, S100A1, S100A13, S100A2, S100A4, S100P, S100PBP, SAA4, SAAL1, SAC3D1, SACK1C,
SACK1D, SACK1G, SACK1H, SACM1L, SAE1, SAFB, SAFB2, SALL1, SAMD1, SAMD10, SAMD14, SAMD4A, SAMD4B, SAMD8, SAMHD1, SAMM50, SAMTOR, SANBR, SAP130, SAP18, SAP30, SAP30BP, SAP30L, SAPCD2, SAR1A,
SAR1B, SARAF, SARDH, SARM1, SARNP, SARS1, SARS2, SART1, SART3, SASH1, SASS6, SAT1, SAT2, SAV1, SAXO2, SAYSD1, SBDS, SBDSP1, SBF2, SBNO2, SC5D, SCAF1, SCAF11, SCAF4, SCAF8,
SCAI, SCAMP1, SCAMP3, SCAMP4, SCAMP5, SCAND1, SCAND2P, SCAND3, SCAP, SCARA3, SCARB1, SCARB2, SCARNA13, SCARNA16, SCARNA17, SCARNA2, SCARNA27, SCCPDH, SCD, SCFD1, SCFD2, SCGB1C1, SCLT1, SCLY, SCMH1,
SCML1, SCML2, SCN9A, SCNM1, SCNN1D, SCNN1G, SCO1, SCO2, SCP2, SCRIB, SCRN1, SCRN2, SCRN3, SCRT2, SCYL1, SCYL3, SDAD1, SDC1, SDC2, SDCBP, SDCBP2, SDCCAG8, SDE2, SDF2, SDF2L1,
SDF4, SDHA, SDHAF1, SDHAF2, SDHAF3, SDHAF4, SDHAP1, SDHAP2, SDHAP3, SDHB, SDHC, SDHD, SDK1, SDR39U1, SEC11A, SEC11C, SEC13, SEC14L1, SEC14L4, SEC14L5, SEC16A, SEC22A, SEC22B, SEC22C, SEC23A,
SEC23B, SEC23IP, SEC24A, SEC24B, SEC24B-AS1, SEC24C, SEC24D, SEC31A, SEC31B, SEC61A1, SEC61B, SEC61G, SEC62, SEC63, SECISBP2, SECISBP2L, SEH1L, SEL1L, SELENBP1, SELENOF, SELENOH, SELENOI, SELENOK, SELENOM, SELENOP,
SELENOS, SELENOT, SELENOW, SEM1, SEMA3B, SEMA3F, SEMA3G, SEMA4B, SEMA4C, SEMA4F, SEMA4G, SEMA6C, SEMA7A, SENP1, SENP2, SENP3, SENP3-EIF4A1, SENP5, SENP6, SENP7, SEPHS1, SEPHS2, SEPSECS, SEPTIN10, SEPTIN11,
SEPTIN2, SEPTIN7, SEPTIN7P2, SEPTIN7P9, SEPTIN9, SERAC1, SERBP1, SERF2, SERF2-C15ORF63, SERGEF, SERINC1, SERINC3, SERINC4, SERINC5, SERP1, SERPINA1, SERPINA10, SERPINA11, SERPINA3, SERPINA5, SERPINA6, SERPINA7, SERPINB1, SERPINB6, SERPINB8,
SERPINB9, SERPINC1, SERPIND1, SERPINE1, SERPINF1, SERPINF2, SERPINH1, SERPINI1, SERTAD1, SERTAD2, SERTAD3, SESN1, SESN2, SESTD1, SET, SETBP1, SETD1A, SETD1B, SETD2, SETD3, SETD4, SETD5, SETD6, SETD9, SETDB1,
SETDB2, SETMAR, SETX, SEZ6L2, SF1, SF3A1, SF3A2, SF3A3, SF3B1, SF3B2, SF3B3, SF3B4, SF3B5, SF3B6, SFI1, SFN, SFPQ, SFR1, SFRP4, SFSWAP, SFT2D1, SFT2D2, SFT2D3, SFXN2, SFXN4,
SFXN5, SGCE, SGF29, SGK2, SGMS1, SGO1, SGO2, SGPL1, SGPP1, SGSH, SGSM2, SGTA, SH2B1, SH2B3, SH2D4A, SH2D5, SH3BGR, SH3BGRL, SH3BGRL2, SH3BGRL3, SH3BP1, SH3BP4, SH3BP5L, SH3GL1, SH3GLB1,
SH3PXD2A, SH3PXD2B, SH3RF2, SH3TC1, SH3YL1, SHARPIN, SHB, SHBG, SHC1, SHC2, SHCBP1, SHF, SHFL, SHH, SHLD1, SHLD2, SHMT2, SHOC2, SHPK, SHPRH, SHQ1, SHROOM1, SHTN1, SIAH1, SIAH2,
SIDT2, SIGMAR1, SIK2, SIK3, SIKE1, SIL1, SIN3A, SINHCAF, SIPA1, SIPA1L3, SIRAL1, SIRAL2, SIRPA, SIRT1, SIRT2, SIRT3, SIRT4, SIRT5, SIRT6, SIRT7, SIT1, SIVA1, SIX1, SIX4, SIX5,
SKA1, SKA2, SKA3, SKAP2, SKIC3, SKIC8, SKIDA1, SKIL, SKP1, SKP2, SLA2, SLAIN2, SLBP, SLC10A5, SLC10A7, SLC11A2, SLC12A4, SLC12A9, SLC13A5, SLC15A4, SLC16A1, SLC16A10, SLC16A11, SLC16A13, SLC16A3,
SLC16A5, SLC16A6, SLC17A1, SLC17A2, SLC17A5, SLC17A9, SLC18B1, SLC19A1, SLC19A2, SLC1A4, SLC1A5, SLC20A1, SLC20A2, SLC22A11, SLC22A23, SLC22A3, SLC22A31, SLC22A4, SLC22A5, SLC22A7, SLC22A9, SLC23A1, SLC25A1, SLC25A10, SLC25A11
